Organism: Mus musculus
Source: Gene Ontology annotations
Aspect: molecular function
Evidence codes: ISO sequence orthology

Genes annotated directly (1):
- Cr1l: enables, ISO

GO term: complement component C3b receptor activity
Combining with the C3b product of the complement cascade and transmitting the signal from one side of the membrane to the other to initiate a change in cell activity.
Identifier: GO:0004877
Parent terms: is a opsonin receptor activity; is a complement receptor activity
